Organism: Rattus norvegicus
Source: miEAA, MNDR mature

microRNAs (5):
- rno-miR-23a-5p
- rno-miR-466b-2-3p
- rno-miR-465-5p
- rno-miR-21-3p
- rno-miR-551b-5p

microRNA set: Kidney injury
